phosphopantothenate--cysteine ligase activity
Nakaseomyces glabratus CBS 138, Gene Ontology annotations

Catalysis of the reaction: CTP + (R)-4'-phosphopantothenate + L-cysteine = CMP + diphosphate + (R)-4'-phosphopantothenoyl-L-cysteine. Cysteine can be replaced by some of its derivatives.

Identifier: GO:0004632
Synonyms: phosphopantothenate-cysteine ligase activity; phosphopantothenoylcysteine synthetase activity
Parent terms: is a acid-amino acid ligase activity
Aspect: molecular function
Evidence codes: IEA electronic annotation

Genes annotated directly (1):
- CAGL0M06721g: enables, IEA
